# phenylalanine ammonia-lyase activity

Organism: Pseudomonas aeruginosa PAO1
Source: Gene Ontology annotations
Aspect: molecular function
Evidence codes: EXP inferred from experiment; IEA electronic annotation

Catalysis of the reaction: L-phenylalanine = NH4 + trans-cinnamate.

Genes annotated directly (1):
- aspA (aspartate ammonia-lyase): enables, EXP PMID:27988856; IEA

Identifier: GO:0045548
Parent terms: is a ammonia-lyase activity
